Organism: Homo sapiens
Source: KEA3, STRING library
Content: functional partners from STRING

Associated proteins (500):
BBS4, MBNL2, XRCC5, VTN, BICD2, FOXN2, MAP7D2, RCCD1, ZNF540, FEZ2, COL4A1, SDCCAG8, VDAC1, FANCI, DNAH6, CEP41, CETN2, WDR35, ZCCHC9, PDK3, EVC2, MARK2, KIF24, TTLL1, FIG4,
ATM, STMN1, ADNP, SQSTM1, EPB41L4B, ARMC3, CDKL2, CMPK1, TOPBP1, IFT122, KIF7, HIVEP3, DCTN1, NEK2, AHCTF1, TUBB8, TP53BP1, KIF17, NUP98, EXOSC4, SPG11, TRIP11, STYXL2, POLR3B, DYNLT2B,
VPS25, SPESP1, LCORL, GADD45G, ATRIP, IFT20, ARL13A, MAP2K5, CCDC51, TSC2, GINS1, CSN2, CNTLN, SYCP2, HINFP, RAD54L, CSTF2, ARHGAP23, MORN1, ECT2L, WRAP73, KIF3A, CCDC63, DRC9, CCNB1IP1,
SVEP1, CFAP157, DPP10, IFT81, IFT88, PPP1R12C, TLK2, CDC14A, TOPORS, ETNK1, MAPK3, CLASP2, BTF3L4, NEDD9, PDS5A, CKS2, TCP11L2, CTNNAL1, SEPTIN10, MCEE, CEP290, RRM2, ZBTB20, SYCP1, TMEM14A,
HDAC6, CDC25A, NPHP1, TUBA4A, EVC, DOCK10, DYNLT4, CTNNB1, PPP1R12B, PCNT, RNF141, SCFD1, ODF2, SYDE1, TBK1, CDK5RAP2, MRC1, IFT172, HYDIN, PANK3, ACSL3, KIF3C, PLK1, CEP120, WAPL,
KIF19, NUMA1, NCAPH, CDC37L1, MAP3K12, CDC42EP3, TWIST2, MIPOL1, ZNF780B, KCTD17, VDAC2, PCM1, MYO10, MAPK12, BBS9, DDX6, TMEM67, CDC7, PBK, CENPH, ANKUB1, ZBTB1, IFT43, SLC35D1, HNRNPA1,
ANKS3, USP54, RSPH14, PRPF31, BUB1B, ORC2, MRE11, HERC1, B9D1, TK2, CEP250, INPP5E, BBS7, PRKRA, SNX10, CIMAP3, ANKS6, GTF2H3, CDC6, BUB1, MYO1D, TMEM231, SHH, CBY2, NMRK1,
SPDYE4, RAD54B, MAPK1IP1L, AADAT, PHACTR2, UBE2C, NTRK3, MAPK13, PPP2R5D, CDC25B, DYNC2H1, E2F7, TLK1, TUBGCP6, CC2D2A, CEP83, WWTR1, PRRC1, ZNF780A, E2F6, PDK4, KIAA0586, CHCHD10, DDOST, USP35,
INTU, PTTG1, TTC21B, SIK2, YWHAH, DYNLL1, ZZEF1, CPLANE1, DRAP1, MKS1, RARS1, PIK3C2A, SUPT16H, AAK1, TTC8, PRPF6, CSPP1, VAPB, FBXL17, C2CD3, PHF7, HK1, VCP, GAK, CNKSR2,
CCP110, HECTD4, MYO9B, ALS2, NEK4, CSTF2T, RAD51, RPGR, SERGEF, LAMTOR3, HPS5, TTBK2, PLS1, IBTK, CDKL1, CNIH3, CFAP410, GALK2, ZNF233, FZD10, AEN, UCHL3, ZNF146, CDKL4, ZNF350,
CEP135, CDHR3, PRPF38A, GTF2H1, OPTN, NEK11, TARDBP, TCTN3, CEP164, MATR3, CPNE8, H2AX, CERT1, USP53, CDK20, SASS6, SLC25A6, VDAC3, USP38, ACSL4, STIL, HIPK4, RAD9A, EXOSC7, DIRAS1,
UBN1, PCMTD1, LRRK2, MAP4K3, NEK6, CDT1, ENPP5, FGL1, WDTC1, SCRN1, BBS1, ENKUR, STMN2, SSRP1, OFD1, FHIP2A, CBR4, RCBTB1, FER, CDC20, COL18A1, KIFC1, TSSK2, NEK10, MYO15A,
DUSP29, MEGF9, MSH4, KLHDC3, TCTN2, TSSK1B, DYNC2LI1, ARL13B, MEF2A, WDR19, RAD21, MAPK15, TMEM237, PAN2, NEK7, IFT140, CCNA1, KIF2B, DYNLT1, STMN4, CEP131, ATRX, IFT52, FAT2, MTMR9,
INVS, TNK1, ODAD4, FKBP6, SLC26A2, EEA1, PACRG, LRRC45, MYO7A, PRPF8, ATP5F1C, MAP3K9, FANCB, IMMT, ODAD2, CCDC28B, KLF11, CETN1, CHEK1, NEK3, ETNK2, AHI1, NPHP3, AVIL, IPMK,
MAP2K2, CEP76, BBS2, MKI67, IFT38, VPS26B, IFT74, MAPK6, PLK4, PKHD1, ORC1, DNAH12, HK2, CCNG2, SMC3, PTPRD, STK25, KIF11, DVL2, NPHP4, SETX, SAP30L, ZNF546, MYO7B, SCOC,
MAP3K4, REC8, NEK8, MAPK4, CYFIP2, RSL1D1, SH3RF1, NDC80, IFT25, PIBF1, PKD2, BBS10, KIF3B, TRIM32, FUS, DYNC2I1, SPATA7, MAPK11, RCC1, XPNPEP3, DRC11, IFT46, CENPF, CEP89, MAP2K1,
MDC1, BIRC5, RCL1, AZI2, CILK1, KIF2A, E2F2, FAM20B, CCNA2, IQCB1, RB1, SYCP3, PPP1R12A, SEC63, DNAJC9, IFT27, DYNC1H1, PDK2, TMEM216, USP43, KATNB1, GLE1, CHMP2B, KRT33A, ZNF541,
PKD1, SOD1, RCC2, NBEA, UNC13A, USP8, SARM1, CEP97, CCDC42, CROCC, CCDC68, LZTFL1, PDK1, NME1, ANAPC1, RASGEF1A, GMIP, CEP104, CKAP5, CTDSP2, FEZ1, PEAK1, NEK5, B9D2, IFT22,
COMMD2, BRSK2, CCNF, IFT80, GLIS2, PKDREJ, GAPDH, RARS2, DYNC2I2, SLC25A5, RCC1L, BOD1L1, ZNF680, NDE1, BBS12, IFT57, AFF4, MAPK1, MKKS, MOS, UBQLN2, KPNA2, TNK2, NEDD1, VHL,
COG5, MAPK7, NEK9, HERC2, STKLD1, NME3, PPP2R5A, NRF1, CHD4, TEKT4, DEPDC1, RPGRIP1L, C9orf72, DDX59, DNAH5, NAA38, NIN, OTUD1, CPSF4, MAPK14, SKAP2, NDEL1, RCBTB2, CYCS, BRSK1

Kinase: NEK1 (NIMA related kinase 1)
